Gene list: positive regulation of neutrophil chemotaxis
Species: Homo sapiens
Database: Harmonizome dataset GO Biological Process Annotations
Description: Any process that increases the frequency, rate, or extent of neutrophil chemotaxis. Neutrophil chemotaxis is the directed movement of a neutrophil cell, the most numerous polymorphonuclear leukocyte found in the blood, in response to an external stimulus, usually an infection or wounding. (Gene Ontology, GO_0090023)
Link: http://amigo.geneontology.org/amigo/term/GO:0090023
Set type: biological process
Association: gene-biological process associations from curated gene annotations
Measurement: association by literature curation

Genes (19):
- C1QBP (complement C1q binding protein)
- NCKAP1L (NCK associated protein 1 like)
- CD74 (CD74 molecule)
- TIRAP (TIR domain containing adaptor protein)
- THBS4 (thrombospondin 4)
- C3AR1 (complement C3a receptor 1)
- EDN1 (endothelin 1)
- RAC1 (Rac family small GTPase 1)
- CXCR2 (C-X-C motif chemokine receptor 2)
- IL23A (interleukin 23 subunit alpha)
- CXCL8 (C-X-C motif chemokine ligand 8)
- EDNRA (endothelin receptor type A)
- CCL21 (C-C motif chemokine ligand 21)
- CCR7 (C-C motif chemokine receptor 7)
- RAC2 (Rac family small GTPase 2)
- CCL19 (C-C motif chemokine ligand 19)
- CAMK1D (calcium/calmodulin dependent protein kinase ID)
- XCL1 (X-C motif chemokine ligand 1)
- LBP (lipopolysaccharide binding protein)
